Organism: Homo sapiens
Source: Harmonizome dataset GeneRIF Biological Term Annotations
Set type: biological term
Association: gene-biological term associations from literature-supported statements describing functions of genes
Measurement: association by literature curation

Genes (11):
ABCB1, AGTR2, CRP, CYP2C19, IL6, LEP, LEPR, PCK1, PON1, PPARG, SIRT1

Set: kgm2
